testosterone enanthate
Homo sapiens, Harmonizome dataset CTD Gene-Chemical Interactions

An enanthate ester that has formula C26H40O3. (Chemical Entities of Biological Interest Ontology, CHEBI_9464)

Link: http://ctdbase.org/detail.go?type=chem&acc=C004648
Set type: chemical
Association: gene-chemical associations by manual literature curation
Measurement: association by literature curation

Genes (16):
AKT1, AR, CGB3, ESR1, F2, FSHB, LHB, NOS2, PDE5A, PDE7B, PRKG1, PROC, PROS1, SERPINC1, SLC5A2, STAR
